PMC6456803 F1
Homo sapiens, Enrichr library PFOCR Pathways 2023

Study: PMC6456803
Set type: genes read from a pathway figure of a published paper
Resource: https://pfocr.wikipathways.org/

Genes (11):
RXRA LRP2 FGF23 CYP27A1 CYP24A1 CUBN GC VDR DHCR7 DBP PTH
